# Klf5 (Kruppel-like transcription factor 5)

Organism: Mus musculus
Source: ChIP-Atlas target genes
Method: ChIP-seq peaks within 1 kb of the transcription start site, averaged over public experiments; at most 1,000 genes are listed

Genes ranked by mean peak score (1000):
Ctnna1, Slc41a3, Kmt2a, Tubb2a, Tob2, Kat6a, Rangap1, Avpi1, Dynlt2a2, Dynlt2a3, Tcte3, Txnrd2, Comt, Usp31, Ermardl1, Ermardl2, Ermard, Btbd8, Mfn2, S100a3, Nras, Chlsn, BC003965, Nup133, Prune1,
Mindy1, Dst, Rassf7, Cltc, Lgals6, Lgals4, Slc35e1, Ttc13, Arv1, Fam107b, Rps20, Ccnl1, Vgll4, Rwdd1, Mllt6, Cyp1b1, Erlin2, Xpnpep3, St13, Sde2, Lrrc1, Nup153, Rin1, Hspe1, Hspd1,
Tubgcp6, Crbn, Ndrg1, Zfp341, Esyt2, Wdsub1, Gnb2, Psmb2, Fdxacb1, Cfap68, Washc5, Nsmce2, Sack1h, Fbxw7, 2200002D01Rik, Smndc1, Mbd2, Sphk2, Ranbp2, Zfp41, Perp, Usp12, Immt, Rpl18, Ssna1,
Anapc2, Emc7, Cx3cl1, Fbxl18, Taf9, Rad17, Ak6, Sh3gl1, Ankrd1, Med11, Zfpl1, Cdca5, Prkab2, Rlf, Man1b1, Kif2c, Rsrc2, Kntc1, Ist1, Pgk1, Snrpc, Ddx20, Tmie, Als2cl, S100a6,
Lamp1, Otud1, Brd10, Traf4, Nup214, Ncbp2, Ncbp2as2, Psph, Cct6a, Ccdc88a, Nelfa, Ube4a, Tsga10, Cenpu, Erbb2, Iqank1, Tom1l2, Drc3, Hsp90ab1, Add1, Ppil4, Fbxw8, Mrpl19, Wdr74, Trap1,
Tbrg4, Mtf2, Calcoco1, Tcf3, Nme1, Denr, Med6, Etfa, Med20, Gm20517, Bysl, Sptan1, Ifrd2, Morf4l1, Abcf2, Mapkapk5, Birc5, Tmem167b, Thoc1, Actr2, Leng8, Pls1, Cops8, Anapc11, Alyref,
Clpb, Rbm22, Bloc1s5, Lmnb1, Aktip, Zc2hc1a, Vps51, Ikzf5, Acadsb, Kdm3a, Ech1, Zfand2a, Aacs, Zc3h6, Ablim1, Tspan4, Mecr, Mtmr14, Rpl12, Lrsam1, Tubb6, Ifi27l2b, Ppp2r5b, Sart3, Iscu,
Gan, Tspan8, Pcbp2, Chmp1b, Atl2, Mndal, Aasdh, Gtpbp10, Guf1, Calm3, Pabpc4, Zfp335, Skic8, Serpini1, Pdcd10, Gtf2h3, Eif2b1, Wdr77, Atp5pb, Asah1, Abtb1, Rnf141, Osbpl3, AI661453, Cimip3,
Noc4l, Ddx51, Emp1, Pdss1, Stard10, C2cd5, Zfp142, Bcs1l, Lonp1, Catsperd, Rce1, Whr1, Dxo, Tbpl1, Sugp2, Armc6, Recql4, Lrrc14, Fancd2, Emc3, Unc50, Coa5, Atad2, Wbp2, Atf4,
Tmem209, Ssmem1, Tjp2, Rps19, Brpf1, Ubr4, S100a4, Rtf2, Rap2b, Ass1, Fus, Cyfip1, Hexim2, Rnf166, Ndufb5, Mrpl47, Ctu2, Septin2, Hdlbp, Elp1, Abitram, Nudt1, Syt7, Prkci, Anapc10,
Abce1, Tbcd, Rrm1, Myl12b, Ubxn10, Pafah2, Cnot1, Mapk14, Tpr, Odr4, Clptm1l, Tlcd5, Spty2d1, Proser1, Nhlrc3, Tbck, Aimp1, Lamc2, Gle1, Dync1i2, Sfxn3, Srp19, Rpl9, Lias, Sptlc1,
Prpsap1, Mrm3, Glod4, Zmynd8, Kif15, 1110059G10Rik, Cfap20, Triap1, Gatc, Hint3, Apba1, AW549877, Wipf2, Tubb2b, Rnf39, Mob4, Wiz, Hps5, Gtf2h1, Ppig, Wdr4, Washc1, Pelp1, Med27, Rps3a1,
Slc25a16, Vezt, Fgd6, Ubc, Gpx1, Klf3, Abcb8, Ddx42, Ccdc47, Mbip, Tigit, Zdhhc3, Exosc7, Sspn, Ncam1, Map1lc3b, N4bp2l2, Cenpw, Smpd4, Kpnb1, Cebpg, Por, Zfp106, Mettl23, Rab33b,
Polr2e, Tead4, Cbr4, Wdr53, Fbxo45, Abhd2, Ccng2, Phykpl, Pomt1, Ddr1, Ahctf1, Rnf13, Serac1, Gtf2h5, Zfat, Magohb, Mcm7, Ap4m1, Katnbl1, Palb2, Dctn5, Rmdn3, Septin7, Nt5c2, Dpy19l4,
Cstb, Phf5a, Ice1, Aco2, Ap1g1, Tsc1, Trip4, Bptf, Csnk1g1, Chmp3, Brca2, Ahcyl1, Trip13, Tmem115, Brd9, Crebl2, Smarce1, Mgst2, Matcap1, Ulk2, Tmem203, Ndor1, Wdr45b, Gdi1, Qrich1,
Rrp1, Vapa, Sbds, Ctnnb1, Tyw1, Hinfp, Larp4, Lmna, Hnrnpa2b1, Cbx3, Lamb2, Med9, Cfl1, Prkar1a, Zfp839, Ccn3, Mrps17, Plec, Rsph3b, Ppp1r10, Pemt, Mrps18b, Bdp1, Armc8, Utp15,
Ankra2, Pofut2, Fbxw2, Ift46, C87436, Rps29, Ppp4r3a, Xrn1, Stx16, Amotl2, Pak1ip1, Pkm, Angel1, Eif4a3, Aldh3a1, Prdm4, Clptm1, Luc7l2, Ppp1r14b, Zfp607b, Ube2d3, Fbxl3, Lamb3, Golga3, Tysnd1,
Tubb4b, Efnb2, Slc61a1, Srebf2, Eif1ad, Banf1, Asxl1, Rbm39, Shoc2, Bbip1, Eif1, Kmt5b, Nup54, Cdc42, Pigg, Tpra1, Lnpep, Snx12, Cox5a, Ndufa10, Timm44, Acad9, Taf11, Fntb, Ormdl3,
Ramac, Get4, Mrpl12, Nolc1, Syncrip, Cluh, Dnajb12, Zfp560, Notch2, Inppl1, Arl14, Brd2, Gale, Brms1, Cmss1, Gpd1l, Zfp661, Ranbp6, Plaa, Edrf1, Eprs1, Zfp367, Armh3, Kctd9, Cdca2,
Haus5, Trip12, Fbxo36, Ndufv1, Psap, Map4k4, Zfp846, Smg7, Rap2a, Atp9b, Coa3, Cntd1, Ssu72, Rab1a, Calm1, Mef2a, Tmem183a, Pop4, Itgb1, Atf3, Phldb1, Dnajc30, Bud23, Atg7, Arih1,
Invs, Erp44, Tbl3, Tatdn2, Cdk12, Bet1, Lsr, Fam187b, Cwc25, Kctd5, Ift52, Pinx1, Dnaja1, Gabarap, Mrpl2, Klc4, Snrpb2, Rpl23, Uaca, Adgrg1, Gpr19, Nfx1, Ube2z, Them4, Wasf2,
Cc2d1a, Brme1, Kbtbd7, Zcwpw2, Azi2, Mt2, B4galt7, Bud13, Naa35, Commd2, Trib1, Unc13d, Exoc6b, Zfp622, Actb, Ppat, Paics, Pfas, Cpped1, Tmem39a, Clcf1, Hrct1, Depp1, Ess2, Dimt1,
Slc25a25, Nabp1, Elmo2, Ptcd1, Cpsf4, Hnrnpd, Cln8, Ncs1, Magoh, Gatad2a, Phf23, Trmt1l, Tmem134, Swt1, Aip, Mthfr, Clcn6, Hmgcs1, Supv3l1, Trmt2a, Ranbp1, Pim3, Eps15, Tshz2, Lrrfip1,
Pacrgl, Zmym6, Gpam, Ddb1, Kcnn4, Cblc, Vstm5, Ruvbl2, Gys1, Tex264, Eif3e, Rbx1, Zfp62, H2-DMa, Pygo2, Phf7, Bap1, Prkrip1, Stat6, Rad9a, Rrp1b, Faf1, Tjp3, Mcrip2, Chmp4b,
Cdc42bpb, Oasl1, Rc3h1, Skic2, Nelfe, Eif3b, Usp32, BC005537, Hnrnpf, Uspl1, Tbp, Retreg1, Gtpbp4, Zfp408, Caap1, Tnfaip3, Fam193a, Aopep, Tcf4, Dgat1, Mrps33, Vps18, Ubxn1, Psmd5, Arnt,
Spryd3, Cdipt, Secisbp2, Rbm27, Prrc1, Sgms1, Hk2, Crocc, Cct4, Spag9, Chst12, Nat10, Arl2, Herpud2, Polr3f, Dzank1, Thap12, Uba5, Far1, Acad11, Tmem120b, Dhx40, Fam8a1, Mettl8, Dcaf17,
Snx3, Usp20, BC005624, Pierce2, Ccpg1, Uhrf2, Mettl25, Ccdc59, Mapk1ip1l, Wwc2, Wdr31, Gabarapl2, Stxbp3, Zc3h18, Wdr59, Ppp4r3b, Polr1f, Ddhd2, Abl1, Susd6, Zfyve19, Dnajc17, Xpnpep2, Kbtbd2, Ppp2r2b,
Foxn2, Kif1b, Prepl, Camkmt, Ap2b1, Smu1, Zfp143, Ugt2b34, Klf11, Cap1, Wwox, Rnf7, Smdt1, Ap2m1, Hps3, Taco1, Lancl2, Krr1, Yif1b, Zfyve1, Twf1, Nr4a2, Cyp3a13, Lrrc57, Haus2,
Hdac4, Rps19bp1, Zfp438, Fzd2, Trmt44, Syt8, Rraga, Abcb6, Ddx49, Cope, Ascc3, Usp5, Cdca3, Nagk, Ccdc85c, Prkag1, Atf2, Uqcrfs1, Rock2, Nvl, Tpd52l2, Tsn, Tmem65, Ankle2, Inf2,
Trmt5, Slc38a6, Rsph3a, Slc15a4, Fmnl3, Snx17, Eif2b4, Rbm42, Nin, Mrpl1, Fbp2, Dus4l, Cog5, Eif2b5, Katnal1, Akirin1, Sft2d1, Large1, Ap5s1, Rtn4, Pabir1, Ascc2, Rfc1, Rbm8a, Ppp2ca,
Wbp1l, Cdk11b, Chd3, Atg101, Ift88, Hspa4l, Rcan1, Anxa5, 1810062G17Rik, Frg2f1, Foxj3, Slc25a35, Ift140, Cramp1, Phb2, Emg1, Polr1has, Polr1h, Trnt1, Ncoa3, Slc3a2, Gpr137, Bad, Arl8b, Ankfy1,
Atf7, Hapstr1, Styxl1, Mdh2, Cdk10, Senp5, Naa40, Sdc4, Chmp2a, Rbm18, Mrrf, Frat2, Ubiad1, Rpl27, Lmbr1, Farp1, Tfb2m, Cnst, Cavin1, Micu2, Asmt, Tyw2, Pisd, Kif16b, Tet3,
Ywhag, Mmut, Cenpq, Cdadc1, Qtrt2, Ccdc191, Letm2, Iqgap1, Tmem161b, Pald1, Sun1, Sowahc, Septin10, Orc5, Atg5, Fam168a, Sirt6, Gatb, Ankrd24, Epn1, Bod1, Trappc9, Pfn1, Cmtr1, Fam110c,
Mex3b, Mrpl4, Ncoa4, Tmem94, Pdzd8, Hagh, Fahd1, Slc25a24, Iba57, Exo5, Alkbh7, Ccdc124, Tmem147, Adar, Cd82, Raet1e, Raet1a, Mid1ip1, Fbxo11, Mzt2, Cep120, Cc2d1b, Mrnip, Ttc4, Syt12,
Caprin2, Egln2, Nsfl1c, Rpusd2, Ccnt2, Smarcd1, Osbpl8, Arid3a, Tmem127, Ciao1, Kmt2d, Pcnp, Mtmr4, Slc68a2, Cdr2, Cpsf1, Gtpbp2, Dctn2, Rtkn, Gmfb, Cox18, Lsm2, Xpo1, Vcpip1, Abt1,
Ahnak2, Nectin3, Riok1, Cage1, Klhdc4, Dohh, Mterf1a, F2rl1, Pramel12, Zfp747, Klf10, Ppp2r1a, Rpl24, Setx, Chsy1, Ss18l2, Ints4, Plpp2, Ddx19b, Serinc1, Csnk2a1, Faap100, Fdft1, 2410002F23Rik, Tbc1d14,
S100a10, Sh2d4a, Gda, Rfc4, Dhx33, Lrp11, Wdfy2, Ddx17, Mdn1, Azin1, Pomp, Micu1, Sdhaf3, Myl6, Map3k7, Myadm, Phrf1, Tpt1, Rptor, Myo1h, Gtf2f2, Ddx27, Acaa2, Ggnbp2, Ptpn4,
Ppp1r15b, Tspan9, Yars1, Tle4, S100pbp, Fbxo48, Atrn, Erln, Cactin, Tmod3, Trub1, Ubtd1, Mms19, Fer, Snrnp200, 1810024B03Rik, Tarbp2, Heatr6, Gnpda1, Xtbd1, Abl2, Zbtb17, Riok2, Kpna2, Ebna1bp2,
Cfap57, Erc1, Sp4, Mfap3l, Trmt10a, Mttp, Ube2d1, Slc6a9, Mnd1, Zcchc14, Gm527, Mnt, Ccnl2, Nmnat1, Nfat5, Lzic, Slc35f5, Mvk, Mmab, Chordc1, Khdrbs1, 2310057M21Rik, Tsku, Pym1, Scrib,
Oser1, Polr2a, Ndufaf4, Zer1, Uap1, Gm14137, Gipc1, Hps6, Lrrc8a, Tef, Mtpn, Epg5, Jund, Loxl4, Rab8b, Scrn1, Kif23, Ppfibp2, Poldip3, Pnpla8, Ddx10, Gltd3, Dguok, Isg20, Tmem245
